Organism: Homo sapiens
Source: Harmonizome dataset Reactome Pathways 2024
Set type: pathway
Association: protein-pathway associations from curated pathways
Measurement: association by literature curation

Genes (16):
- BMP4 (bone morphogenetic protein 4)
- CTNNB1 (catenin beta 1)
- DLX5 (distal-less homeobox 5)
- FGF4 (fibroblast growth factor 4)
- GBX2 (gastrulation brain homeobox 2)
- MSX1 (msh homeobox 1)
- MYB (MYB proto-oncogene, transcription factor)
- PAX3 (paired box 3)
- PAX7 (paired box 7)
- SOX2 (SRY-box transcription factor 2)
- TCF7L1 (transcription factor 7 like 1)
- TFAP2A (transcription factor AP-2 alpha)
- TFAP2B (transcription factor AP-2 beta)
- TFAP2C (transcription factor AP-2 gamma)
- WNT3A (Wnt family member 3A)
- ZIC1 (Zic family zinc finger 1)

Set: Specification of the neural plate border
Link: https://reactome.org/PathwayBrowser/#/R-HSA-9834899
